# metanephric nephron tubule formation

Organism: Rattus norvegicus
Source: Gene Ontology annotations
Aspect: biological process
Evidence codes: IEA electronic annotation; ISO sequence orthology; ISS sequence or structural similarity

The developmental process pertaining to the initial formation of a metanephric nephron tubule from unspecified parts. A metanephric nephron tubule is an epithelial tube that is part of a nephron in the metanephros.

Genes annotated directly (4):
- Pax2 (paired box 2): involved in, ISO
- Pax8 (paired box 8): involved in, ISS; IEA; ISO
- Sox8 (SRY-box transcription factor 8): acts upstream of or within, ISO | involved in, ISS
- Sox9 (SRY-box transcription factor 9): acts upstream of or within, ISO | involved in, ISS

Identifier: GO:0072289
Parent terms: is a nephron tubule formation; is a metanephric tubule formation; part of metanephric nephron tubule morphogenesis
